Organism: Homo sapiens
Source: miEAA, SM2miR mature

microRNAs (1):
- hsa-miR-33a-5p

microRNA set: Aflatoxin B1 (AFB1)
